# H3K4me1_CH12.LX_mm9_4 (part 3 of 3)

Organism: Mus musculus (genes given as human orthologs)
Source: Harmonizome dataset ENCODE Histone Modification Site Profiles
Set type: histone modification site profile
Association: gene-histone modification site profile associations by modification of histone near gene in cell line
Measurement: histone DNA-binding by ChIP-seq

Genes, continued:
QTGAL QTRT1 QTRT2 R3HCC1 R3HCC1L R3HDM4 RAB10 RAB11FIP1 RAB11FIP2 RAB11FIP3 RAB11FIP4 RAB11FIP5 RAB14 RAB19 RAB1A RAB1B RAB20 RAB22A RAB23 RAB26 RAB27A RAB27B RAB28 RAB29 RAB2A
RAB30 RAB31 RAB33B RAB36 RAB37 RAB39A RAB3B RAB3D RAB3GAP1 RAB3GAP2 RAB3IL1 RAB3IP RAB40B RAB40C RAB43 RAB44 RAB4A RAB4B RAB5A RAB5B RAB5C RAB6A RAB7B RABAC1 RABEP1
RABEPK RABGEF1 RABGGTA RABIF RABL6 RACGAP1 RAD17 RAD18 RAD21 RAD23B RAD50 RAD51 RAD51B RAD51C RAD51D RAD52 RAD54B RAD54L2 RAD9B RAE1 RAET1E RAF1 RAI14 RALA RALB
RALBP1 RALGAPA2 RALGAPB RALGDS RALGPS1 RALGPS2 RALY RAMAC RAMP2 RAN RANBP10 RANBP2 RANBP3 RANBP3L RANBP6 RANBP9 RANGAP1 RANGRF RAP1B RAP1GDS1 RAP2A RAPGEF1 RAPGEFL1 RARA RARG
RARRES2 RARS1 RASA2 RASA3 RASAL1 RASAL2 RASAL3 RASGEF1A RASGEF1B RASGRF2 RASGRP2 RASGRP3 RASGRP4 RASL12 RASSF1 RASSF2 RASSF3 RASSF5 RASSF6 RASSF7 RAVER1 RB1 RB1CC1 RBAK RBBP5
RBCK1 RBFA RBIS RBKS RBL1 RBL2 RBM10 RBM12B RBM17 RBM18 RBM19 RBM22 RBM26 RBM3 RBM33 RBM39 RBM41 RBM42 RBM43 RBM45 RBM47 RBM48 RBM5 RBM6 RBM7
RBM8A RBP3 RBPJL RBPMS RBSN RBX1 RC3H2 RCAN3 RCBTB2 RCC1L RCCD1 RCE1 RCHY1 RCL1 RCN1 RCN3 RCOR2 RCOR3 RDH10 RDH11 RDH12 RDH13 RDH14 RECQL4 REEP2
REEP4 REEP5 REEP6 RELA RELB RELL1 RELL2 RELT REM2 RENBP REPIN1 RER1 RERE RESF1 REST RETN RETREG1 RETREG2 RETSAT REX1BD REXO1 REXO2 REXO4 RFC1 RFC3
RFC5 RFK RFLNB RFNG RFT1 RFX2 RFX3 RFX7 RFX8 RFXAP RGCC RGL2 RGMB RGS1 RGS10 RGS12 RGS14 RGS18 RGS19 RGS3 RGS9 RGS9BP RHBDD2 RHBDF2 RHBDL3
RHBG RHEB RHEBL1 RHOB RHOBTB2 RHOBTB3 RHOC RHOD RHOG RHOT1 RHOT2 RHOV RHPN2 RIF1 RILPL1 RIMBP3 RIMKLA RIMOC1 RIN1 RIN2 RIN3 RING1 RINT1 RIOK1 RIOK2
RIOK3 RIOX1 RIPK1 RIPOR1 RIPOR2 RIPOR3 RIT1 RITA1 RLBP1 RMC1 RMDN1 RMDN2 RMDN3 RMI1 RMI2 RMND5A RMRP RNASE1 RNASE11 RNASE12 RNASE13 RNASE6 RNASEH1 RNASEH2A RNASEH2B
RNASEH2C RNASEK RNASEL RNASET2 RNF10 RNF113A RNF115 RNF122 RNF126 RNF13 RNF135 RNF138 RNF14 RNF141 RNF144A RNF146 RNF149 RNF150 RNF151 RNF166 RNF168 RNF169 RNF170 RNF180 RNF181
RNF182 RNF183 RNF187 RNF19A RNF214 RNF215 RNF222 RNF223 RNF25 RNF31 RNF34 RNF38 RNF4 RNF40 RNF43 RNF44 RNF5 RNF6 RNF7 RNF8 RNFT1 RNFT2 RNGTT RNH1 RNLS
RNPEP RNPEPL1 RNU11 ROBO3 ROGDI ROM1 ROMO1 ROPN1L RORB ROS1 RP1L1 RP2 RP9 RPA2 RPA3 RPAIN RPAP1 RPAP2 RPAP3 RPE RPF1 RPF2 RPGRIP1L RPH3A RPIA
RPL10 RPL10A RPL12 RPL13 RPL13A RPL14 RPL15 RPL18 RPL18A RPL21 RPL22 RPL22L1 RPL23 RPL23A RPL26 RPL30 RPL31 RPL32 RPL34 RPL35 RPL35A RPL36 RPL37 RPL38 RPL39
RPL39L RPL41 RPL6 RPL7L1 RPL8 RPL9 RPLP0 RPLP2 RPN1 RPN2 RPP14 RPP21 RPP25L RPP30 RPP40 RPPH1 RPRD1A RPS10 RPS11 RPS12 RPS14 RPS15 RPS16 RPS17 RPS19BP1
RPS2 RPS20 RPS21 RPS24 RPS26 RPS27 RPS27L RPS29 RPS3 RPS3A RPS5 RPS6 RPS6KA1 RPS6KA2 RPS6KA4 RPS6KA5 RPS6KB1 RPS6KB2 RPS6KC1 RPS6KL1 RPS7 RPS8 RPS9 RPSA RPUSD1
RPUSD2 RPUSD3 RPUSD4 RRAD RRAGA RRAS RRAS2 RRBP1 RREB1 RRM1 RRN3 RRP1 RRP12 RRP15 RRP1B RRP36 RRP9 RS1 RSAD1 RSAD2 RSBN1 RSF1 RSPH14 RSPH3 RSPRY1
RSRC2 RSU1 RTCA RTEL1 RTF1 RTKN RTKN2 RTN1 RTN2 RTN4 RTN4RL1 RTP4 RTRAF RTTN RUFY2 RUFY3 RUFY4 RUNDC1 RUNDC3A RUNX1 RUNX3 RUSF1 RUVBL1 RWDD1 RWDD2A
RWDD2B RWDD3 RWDD4 RXFP3 RYBP RYK RYR1 RYR3 S100A1 S100A11 S100A13 S100A14 S100A4 S100A6 S100A7A S1PR1 S1PR2 S1PR4 SAA1 SAA2 SAA3P SAAL1 SAC3D1 SACK1A SACK1D
SACK1E SACS SAE1 SAG SALL2 SAMD10 SAMD14 SAMD4A SAMD4B SAMD8 SAMM50 SAMTOR SANBR SAP130 SAP25 SAP30 SAP30L SAPCD2 SAR1A SARAF SARM1 SARNP SARS1 SARS2 SART1
SASH3 SATB2 SAV1 SAXO4 SAXO6 SBF1 SBF2 SBK3 SBNO1 SBNO2 SC5D SCAF11 SCAF4 SCAF8 SCAI SCAMP3 SCAMP4 SCAMP5 SCAP SCAPER SCARA5 SCARB1 SCARB2 SCARF2 SCARNA17
SCARNA2 SCCPDH SCD5 SCEL SCFD1 SCFD2 SCG5 SCGB1C1 SCGB3A1 SCIMP SCLT1 SCLY SCMH1 SCML4 SCN11A SCN2A SCN2B SCN4B SCN5A SCNM1 SCO2 SCOC SCP2 SCPEP1 SCRIB
SCRN1 SCRN2 SCRN3 SCRT2 SCT SCUBE2 SCYL1 SCYL2 SDAD1 SDC1 SDC3 SDC4 SDCBP SDCBP2 SDE2 SDF2L1 SDHAF1 SDHAF4 SDHB SDHC SDR39U1 SEC11A SEC11C SEC14L2 SEC14L3
SEC14L5 SEC16B SEC22A SEC22C SEC23B SEC23IP SEC24A SEC24B SEC24D SEC61A1 SEC61G SEC63 SECISBP2L SELENOH SELENOI SELENOK SELENOM SELENOO SELENOP SELENOS SELENOW SEMA3F SEMA3G SEMA4C SEMA4F
SEMA5A SEMA6B SEMA6C SENP1 SENP7 SENP8 SEPHS1 SEPSECS SEPTIN1 SEPTIN12 SEPTIN3 SEPTIN5 SEPTIN6 SEPTIN8 SERAC1 SERF1A SERGEF SERHL SERINC4 SERINC5 SERPINA3 SERPINA9 SERPINB1 SERPINB6 SERPINB8
SERPINB9 SERPINC1 SERPIND1 SERPINE1 SERPINE2 SERPINE3 SERPINF1 SERPINF2 SERPINH1 SERPINI1 SERTAD1 SERTAD2 SERTAD3 SERTAD4 SESN2 SESN3 SET SETBP1 SETD1A SETD4 SETD6 SETD7 SETMAR SETX SF3A1
SF3A3 SF3B1 SF3B2 SF3B5 SF3B6 SFMBT1 SFR1 SFSWAP SFT2D1 SFT2D2 SFT2D3 SFTPD SFXN2 SFXN3 SFXN4 SFXN5 SGCB SGCD SGK3 SGO1 SGPL1 SGPP1 SGSH SGSM2 SGSM3
SGTB SH2B1 SH2D1A SH2D1B SH2D3C SH2D4A SH2D4B SH2D5 SH3BGR SH3BGRL3 SH3GL1 SH3GLB1 SH3KBP1 SH3PXD2A SH3PXD2B SH3TC1 SH3TC2 SH3YL1 SHANK1 SHB SHC4 SHCBP1L SHF SHFL SHISA5
SHISA7 SHISAL2B SHKBP1 SHLD1 SHMT1 SHMT2 SHOC2 SHPK SHQ1 SHTN1 SIAE SIAH3 SIDT1 SIDT2 SIGLEC5 SIGMAR1 SIK2 SIKE1 SIL1 SIN3A SIN3B SINHCAF SIPA1 SIPA1L1 SIPA1L3
SIRAL1 SIRAL2 SIRT3 SIRT4 SIRT6 SIVA1 SIX4 SIX5 SKAP2 SKI SKIC2 SKIC3 SKIC8 SKIDA1 SKP1 SKP2 SLA SLA2 SLAIN1 SLAIN2 SLAMF1 SLAMF6 SLAMF7 SLAMF8 SLAMF9
SLC11A2 SLC12A3 SLC12A4 SLC12A7 SLC12A8 SLC12A9 SLC13A1 SLC13A2 SLC13A5 SLC14A1 SLC15A4 SLC16A10 SLC16A13 SLC16A14 SLC16A5 SLC17A2 SLC17A5 SLC17A7 SLC17A9 SLC18A1 SLC19A2 SLC1A2 SLC1A4 SLC1A5 SLC1A7
SLC20A1 SLC20A2 SLC22A15 SLC22A16 SLC22A20P SLC22A23 SLC22A5 SLC22A8 SLC23A1 SLC23A2 SLC24A4 SLC25A1 SLC25A10 SLC25A11 SLC25A12 SLC25A15 SLC25A16 SLC25A17 SLC25A18 SLC25A20 SLC25A22 SLC25A23 SLC25A26 SLC25A29 SLC25A3
SLC25A30 SLC25A33 SLC25A34 SLC25A35 SLC25A36 SLC25A38 SLC25A4 SLC25A44 SLC25A45 SLC25A46 SLC25A51 SLC25A53 SLC26A1 SLC26A11 SLC26A5 SLC26A6 SLC27A1 SLC27A2 SLC27A3 SLC27A4 SLC28A1 SLC28A2 SLC29A2 SLC29A3 SLC2A3
SLC2A4 SLC2A5 SLC2A6 SLC2A7 SLC2A8 SLC2A9 SLC30A1 SLC30A3 SLC30A6 SLC30A9 SLC31A2 SLC33A2 SLC34A1 SLC34A3 SLC35A1 SLC35A2 SLC35A3 SLC35B1 SLC35B3 SLC35B4 SLC35C1 SLC35D1 SLC35D2 SLC35D3 SLC35D4
SLC35E1 SLC35E3 SLC35F5 SLC35G1 SLC35G3 SLC35H1 SLC36A4 SLC37A1 SLC37A2 SLC37A3 SLC38A1 SLC38A10 SLC38A12 SLC38A2 SLC38A6 SLC38A7 SLC38A8 SLC38A9 SLC39A1 SLC39A13 SLC39A14 SLC39A8 SLC41A2 SLC41A3 SLC43A1
SLC43A2 SLC44A1 SLC44A2 SLC44A4 SLC46A1 SLC46A3 SLC47A1 SLC49A4 SLC4A11 SLC4A1AP SLC4A3 SLC4A7 SLC4A8 SLC50A1 SLC51B SLC52A3 SLC5A10 SLC5A3 SLC5A6 SLC5A9 SLC61A1 SLC66A1 SLC66A2 SLC67A1 SLC68A1
SLC6A3 SLC6A5 SLC6A6 SLC6A9 SLC71A1 SLC71A2 SLC75A1 SLC7A3 SLC7A6OS SLC7A8 SLC7A9 SLC8A2 SLC8B1 SLC9A1 SLC9A5 SLC9A6 SLC9A7 SLC9B2 SLC9D1 SLCO2A1 SLCO2B1 SLCO4A1 SLCO5A1 SLF1 SLF2
SLFN12 SLFN12L SLFN13 SLFN14 SLFN5 SLIT3 SLK SLMAP SLPI SLU7 SLURP1 SLX1B SLX4 SMAD2 SMAD3 SMAD4 SMAD5 SMAD6 SMAD9 SMAGP SMAP1 SMAP2 SMARCA2 SMARCA4 SMARCA5
SMARCAD1 SMARCAL1 SMARCB1 SMARCC1 SMARCC2 SMARCD1 SMC2 SMCO3 SMDT1 SMG1 SMG8 SMG9 SMIM1 SMIM11 SMIM12 SMIM13 SMIM19 SMIM20 SMIM24 SMIM3 SMIM7 SMIM9 SMN1 SMOX SMPD1
SMPD2 SMPD3 SMPD4 SMPDL3A SMPDL3B SMS SMTNL2 SMU1 SMURF1 SMURF2 SMYD1 SMYD2 SMYD3 SMYD5 SNAI1 SNAI2 SNAI3 SNAP23 SNAP47 SNAPC1 SNAPC2 SNAPC3 SNAPC4 SNAPC5 SNAPIN
SND1 SNF8 SNHG4 SNHG5 SNHG7 SNHG9 SNORA16A SNORA17A SNORA17B SNORA21 SNORA2B SNORA31 SNORA41 SNORA44 SNORA47 SNORA52 SNORA5C SNORA61 SNORA62 SNORA64 SNORA65 SNORA68 SNORA69 SNORA70 SNORA75
SNORA78 SNORA81 SNORD104 SNORD11 SNORD111 SNORD12 SNORD15A SNORD19 SNORD22 SNORD32A SNORD33 SNORD34 SNORD35A SNORD37 SNORD42A SNORD42B SNORD47 SNORD49B SNORD4A SNORD52 SNORD53 SNORD55 SNORD57 SNORD68 SNORD69
SNORD7 SNORD70 SNORD72 SNORD73A SNORD91A SNORD99 SNRNP200 SNRNP25 SNRNP27 SNRNP40 SNRNP48 SNRPA1 SNRPB SNRPB2 SNRPC SNRPE SNRPF SNRPG SNTB2 SNU13 SNUPN SNX11 SNX12 SNX14 SNX15
SNX17 SNX18 SNX21 SNX24 SNX27 SNX29 SNX3 SNX32 SNX8 SNX9 SOAT1 SOAT2 SOCS2 SOCS5 SOCS7 SOD1 SOD2 SORBS1 SORCS2 SORD SORL1 SOS1 SOS2 SOST SOSTDC1
SOX15 SOX6 SP1 SP4 SPA17 SPACA4 SPACA6 SPACA9 SPAG1 SPAG4 SPAG5 SPAG6 SPAG9 SPARC SPAST SPATA1 SPATA13 SPATA17 SPATA20 SPATA24 SPATA25 SPATA2L SPATA33 SPATA45 SPATA6
SPATA7 SPATC1 SPATS1 SPC24 SPC25 SPCS1 SPCS3 SPDL1 SPDYA SPECC1 SPECC1L SPEF1 SPEF2 SPEG SPEM1 SPG11 SPG21 SPG7 SPHK1 SPHK2 SPIC SPICE1 SPIN1 SPINDOC SPINK5
SPIRE1 SPIRE2 SPMAP1 SPMAP2 SPMIP4 SPMIP7 SPMIP9 SPNS1 SPNS3 SPOP SPOUT1 SPP1 SPPL2A SPPL2B SPPL2C SPPL3 SPR SPRED3 SPRING1 SPRTN SPRYD3 SPRYD4 SPSB1 SPSB2 SPSB4
SPTA1 SPTAN1 SPTB SPTBN4 SPTLC1 SPTLC2 SPTSSA SPTY2D1 SPZ1 SRA1 SRBD1 SRC SRCIN1 SRD5A1 SRD5A3 SRF SRGAP1 SRGAP3 SRGN SRM SRMS SRP14 SRP19 SRP54 SRP68
SRP72 SRP9 SRPK1 SRPK2 SRRD SRRM1 SRRM2 SRSF10 SRSF6 SRSF7 SRSF9 SS18 SS18L1 SS18L2 SSB SSBP1 SSBP2 SSBP4 SSC4D SSC5D SSH1 SSMEM1 SSNA1 SSPN SSPOP
SSR1 SSR2 SSTR4 SSU72 SSUH2 SSX2IP ST18 ST3GAL2 ST3GAL3 ST3GAL4 ST3GAL5 ST3GAL6 ST6GAL1 ST6GALNAC3 ST6GALNAC4 ST6GALNAC6 ST7L ST8SIA1 ST8SIA2 ST8SIA4 ST8SIA5 ST8SIA6 STAG2 STAM STAM2
STAMBP STAMBPL1 STAP2 STARD10 STARD3 STARD3NL STARD4 STARD6 STARD7 STAT1 STAT2 STAT3 STAT5A STAT5B STAT6 STAU1 STBD1 STC1 STEAP3 STIL STIM1 STING1 STIP1 STK11IP STK17B
STK24 STK25 STK32A STK32C STK33 STK35 STK36 STK38 STK4 STKLD1 STMN1 STMND1 STN1 STOM STOML1 STOML2 STOX1 STRA13 STRA6 STRAP STRBP STRIP1 STRIP2 STRN STRN4
STT3B STUB1 STUM STX11 STX12 STX17 STX18 STX1A STX2 STX3 STX4 STX5 STX6 STX7 STX8 STXBP1 STXBP2 STXBP4 STXBP5 STXBP5L SUB1 SUCLA2 SUCLG2 SUCNR1 SUDS3
SUGCT SUGP2 SUGT1 SUMF1 SUMF2 SUMO2 SUMO3 SUN1 SUPT16H SUPT3H SUPT5H SUPT7L SUPV3L1 SURF4 SUSD2 SUSD6 SUV39H2 SUZ12 SV2A SVBP SWAP70 SWSAP1 SWT1 SYCE1L SYCP3
SYDE2 SYF2 SYMPK SYN3 SYNE2 SYNGR1 SYNGR4 SYNJ1 SYNJ2BP SYNPO2 SYNRG SYPL1 SYS1 SYT11 SYT17 SYT4 SYT5 SYT7 SYTL2 SYTL3 SZT2 TAAR3P TAAR8 TAB1 TAC4
TACC1 TACC2 TACO1 TADA1 TADA2A TADA2B TADA3 TAF1 TAF10 TAF11 TAF1B TAF1C TAF1D TAF2 TAF3 TAF4 TAF4B TAF5 TAF6 TAF6L TAF7 TAF8 TAF9 TAFAZZIN TAGLN
TAGLN2 TALDO1 TAMALIN TANC2 TANGO2 TANGO6 TAOK1 TAOK3 TAPBP TAPBPL TARBP1 TARDBP TARS1 TARS3 TAS1R1 TAS2R38 TAS2R60 TASL TASP1 TATDN3 TAX1BP1 TAX1BP3 TBC1D10A TBC1D12 TBC1D13
TBC1D15 TBC1D16 TBC1D19 TBC1D2 TBC1D20 TBC1D22A TBC1D22B TBC1D23 TBC1D25 TBC1D2B TBC1D5 TBC1D7 TBC1D8 TBC1D9B TBCB TBCD TBCE TBCEL TBK1 TBL2 TBP TBPL1 TBX19 TBX6 TBXA2R
TBXAS1 TCAIM TCAM1P TCEA1 TCEA2 TCEA3 TCERG1L TCF19 TCF20 TCF25 TCF4 TCHP TCIRG1 TCN2 TCOF1 TCP11L1 TCP11L2 TCTN1 TCTN3 TDRD12 TEAD3 TEC TECPR1 TECPR2 TEDC1
TEDC2 TEKT3 TEKT5 TELO2 TENT4B TENT5A TENT5B TEP1 TERB2 TERF2 TERT TESC TESK1 TESK2 TESMIN TET1 TET2 TEX10 TEX14 TEX19 TEX2 TEX22 TEX261 TEX264 TEX29
TEX35 TEX36 TEX44 TEX56P TF TFAM TFAP4 TFB1M TFCP2 TFCP2L1 TFDP2 TFF1 TFG TFIP11 TFPT TFR2 TFRC TGDS TGFBR1 TGFBRAP1 TGIF2 TGM2 TGOLN2 THADA THAP3
THAP6 THAP7 THBD THBS2 THBS3 THEM4 THG1L THOC1 THOC3 THOC5 THOP1 THRA THRAP3 THRB THSD1 THSD7B THTPA THUMPD1 THUMPD2 THUMPD3 TIAL1 TIAM1 TIAM2 TICAM2 TICRR
TIGAR TIGD3 TIMD4 TIMELESS TIMM10B TIMM13 TIMM17B TIMM21 TIMM22 TIMM29 TIMM44 TIMM50 TIMMDC1 TIMP2 TINAG TINF2 TIPE1 TIPE2 TIPIN TIPRL TJAP1 TJP2 TJP3 TK2 TKT
TLCD1 TLCD2 TLCD3A TLE2 TLE5 TLE6 TLK1 TLK2 TLL2 TLN1 TLNRD1 TLR1 TLR3 TLR4 TLR5 TLR6 TLR9 TM2D1 TM2D2 TM2D3 TM9SF3 TM9SF4 TMA7 TMBIM1 TMC2
TMC3 TMC4 TMCC1 TMCO1 TMCO4 TMCO6 TMED1 TMED10 TMED2 TMED3 TMED4 TMED5 TMED6 TMED8 TMED9 TMEFF1 TMEM101 TMEM106A TMEM106C TMEM107 TMEM109 TMEM11 TMEM115 TMEM119 TMEM120A
TMEM120B TMEM126B TMEM127 TMEM128 TMEM131L TMEM135 TMEM140 TMEM141 TMEM143 TMEM144 TMEM14A TMEM14C TMEM150B TMEM160 TMEM161B TMEM163 TMEM167A TMEM167B TMEM169 TMEM170A TMEM171 TMEM175 TMEM177 TMEM178B TMEM179B
TMEM18 TMEM181 TMEM183A TMEM184A TMEM184B TMEM184C TMEM185A TMEM185B TMEM191C TMEM192 TMEM198 TMEM198B TMEM201 TMEM208 TMEM209 TMEM214 TMEM216 TMEM217 TMEM218 TMEM219 TMEM220 TMEM221 TMEM222 TMEM223 TMEM229B
TMEM231 TMEM237 TMEM238 TMEM240 TMEM242 TMEM243 TMEM245 TMEM248 TMEM25 TMEM250 TMEM253 TMEM256 TMEM258 TMEM26 TMEM263 TMEM266 TMEM268 TMEM273 TMEM278 TMEM33 TMEM35B TMEM37 TMEM38A TMEM38B TMEM39A
TMEM39B TMEM40 TMEM41A TMEM41B TMEM42 TMEM44 TMEM45A TMEM50A TMEM50B TMEM53 TMEM62 TMEM63A TMEM63B TMEM63C TMEM64 TMEM65 TMEM67 TMEM69 TMEM71 TMEM74 TMEM79 TMEM80 TMEM86A TMEM87B TMEM88
TMEM8B TMEM94 TMEM95 TMEM97 TMEM98 TMEM9B TMOD1 TMOD3 TMPPE TMPRSS4 TMPRSS7 TMPRSS9 TMSB10 TMT1B TMTC4 TMUB1 TMUB2 TMX1 TMX2 TMX3 TMX4 TNFAIP2 TNFAIP3 TNFAIP6 TNFAIP8
TNFRSF10B TNFRSF11A TNFRSF11B TNFRSF12A TNFRSF13B TNFRSF14 TNFRSF17 TNFRSF18 TNFRSF19 TNFRSF25 TNFRSF4 TNFRSF9 TNFSF10 TNFSF11 TNFSF13 TNFSF13B TNFSF14 TNFSF18 TNFSF4 TNFSF8 TNIP2 TNKS TNKS2 TNN TNNC1
TNNI1 TNNI2 TNNI3K TNNT1 TNNT3 TNP2 TNPO1 TNRC6A TNRC6B TNRC6C TNS1 TNS4 TOB1 TOE1 TOGARAM2 TOLLIP TOM1 TOM1L2 TOMM20 TOMM22 TOMM34 TOMM40L TOMM5 TOMM7 TOMM70
TOP1 TOP1MT TOP2B TOPAZ1 TOPBP1 TOPORS TOR1A TOR1AIP2 TOR1B TOR2A TOR3A TOR4A TOX4 TP53BP1 TP53BP2 TP53I13 TP53INP1 TP53INP2 TP53RK TP53TG5 TP63 TPCN1 TPCN2 TPD52L2 TPD52L3
TPGS2 TPH1 TPI1 TPK1 TPM2 TPM3 TPM4 TPMT TPP1 TPP2 TPPP TPRA1 TPRG1L TPRKB TPRN TPST1 TRA2B TRABD TRADD TRAF1 TRAF3IP2 TRAF3IP3 TRAFD1 TRAIP TRAK1
TRAM2 TRAPPC1 TRAPPC10 TRAPPC11 TRAPPC12 TRAPPC14 TRAPPC2 TRAPPC2L TRAPPC3 TRAPPC5 TRAPPC8 TRAPPC9 TRARG1 TRDMT1 TREM1 TREM2 TREML2 TREML4 TRERF1 TRIB2 TRIB3 TRIM13 TRIM14 TRIM16 TRIM17
TRIM2 TRIM21 TRIM23 TRIM24 TRIM25 TRIM26 TRIM27 TRIM28 TRIM3 TRIM32 TRIM33 TRIM35 TRIM37 TRIM40 TRIM44 TRIM45 TRIM5 TRIM54 TRIM55 TRIM56 TRIM59 TRIM6 TRIM62 TRIM66 TRIM67
TRIM68 TRIM69 TRIM7 TRIM72 TRIM75 TRIM9 TRIP10 TRIP11 TRIP12 TRIP4 TRIR TRIT1 TRMO TRMT1 TRMT10A TRMT10B TRMT10C TRMT112 TRMT1L TRMT44 TRMT5 TRMT6 TRMT61B TRMU TRNAU1AP
TROAP TRPA1 TRPC4AP TRPM2 TRPM5 TRPM7 TRPT1 TRPV2 TRPV3 TRPV6 TRUB1 TRUB2 TSC1 TSC2 TSC22D4 TSEN15 TSEN2 TSEN54 TSFM TSG101 TSGA10 TSKU TSLIG2 TSLIG3C TSN
TSNAX TSNAXIP1 TSPAN1 TSPAN10 TSPAN18 TSPAN2 TSPAN31 TSPAN32 TSPAN33 TSPAN4 TSPAN5 TSPAN6 TSPAN8 TSPAN9 TSPO TSPO2 TSPOAP1 TSPYL2 TSR1 TSR3 TSSK1B TST TSTD3P TTBK2 TTC1
TTC13 TTC14 TTC16 TTC21A TTC23 TTC27 TTC28 TTC32 TTC33 TTC36 TTC38 TTC39A TTC39B TTC4 TTC5 TTC7A TTC7B TTC8 TTF2 TTI2 TTL TTLL1 TTLL11 TTLL12 TTLL13
TTLL5 TTLL6 TTYH2 TTYH3 TUBA1C TUBA3E TUBA4A TUBB TUBB2A TUBB2B TUBB3 TUBB6 TUBD1 TUBE1 TUBG2 TUBGCP2 TUBGCP3 TUBGCP4 TUBGCP5 TUBGCP6 TUFM TUFT1 TULP3 TULP4 TUSC2
TUSC3 TUT1 TUT4 TUT7 TVP23A TWF1 TWIST2 TWSG1 TXK TXLNA TXLNB TXN2 TXNDC15 TXNDC16 TXNDC9 TXNIP TXNL1 TXNL4A TXNL4B TXNRD1 TXNRD3 TYMS TYRO3 TYW2 TYW3
TYW5 U2AF1 U2AF1L4 U2SURP UAP1 UAP1L1 UBA2 UBA5 UBA6 UBAC1 UBALD1 UBAP1 UBAP2 UBASH3A UBASH3B UBC UBE2A UBE2B UBE2C UBE2D1 UBE2D2 UBE2D3 UBE2E3 UBE2F UBE2G1
UBE2G2 UBE2H UBE2I UBE2J2 UBE2L6 UBE2M UBE2N UBE2O UBE2R2 UBE2S UBE2T UBE2V1 UBE2V2 UBE2W UBE2Z UBE3C UBE3D UBE4A UBE4B UBIAD1 UBL4A UBN2 UBOX5 UBP1 UBQLN1
UBR1 UBR2 UBR4 UBTD1 UBTD2 UBTF UBXN1 UBXN11 UBXN2A UBXN4 UBXN6 UBXN8 UCHL1 UCHL3 UCK1 UCK2 UCKL1 UCP2 UEVLD UFC1 UFL1 UFM1 UFSP1 UFSP2 UGCG
UGDH UGGT1 UGP2 UGT1A10 UGT1A3 UGT1A6 UHRF1 UHRF2 ULK1 ULK2 ULK3 ULK4 UMPS UNC119 UNC13A UNC13D UNC45A UNC45B UNC93A UNG UNK UNKL UPF1 UPF2 UPF3A
UPK2 UPK3A UQCC1 UQCC2 UQCC3 UQCC4 UQCC5 UQCC6 UQCR11 UQCRB UQCRC2 UQCRFS1 UQCRQ URB1 URB2 URM1 UROD UROS USB1 USE1 USF1 USF3 USH1G USHBP1 USO1
USP1 USP10 USP12 USP14 USP15 USP16 USP19 USP2 USP20 USP21 USP24 USP25 USP28 USP30 USP31 USP32 USP33 USP34 USP36 USP38 USP39 USP4 USP40 USP42 USP43
USP44 USP46 USP47 USP48 USP49 USP6NL USP8 UTP14C UTP15 UTP20 UTP23 UTP25 UTP6 UTS2 UVSSA UXS1 VAC14 VAMP1 VAMP2 VAMP5 VAMP8 VANGL2 VAPB VARS1 VARS2
VAV2 VAV3 VAX2 VCAM1 VCAN VCL VCP VDAC1 VDAC2 VDAC3 VDR VEGFB VEZF1 VEZT VGF VGLL4 VHL VIL1 VIPR2 VIRMA VKORC1L1 VMA22 VMAC VNN3P VPREB3
VPS11 VPS13B VPS18 VPS25 VPS26A VPS26C VPS28 VPS29 VPS33A VPS33B VPS36 VPS37C VPS37D VPS39 VPS41 VPS45 VPS4A VPS4B VPS50 VPS51 VPS54 VPS72 VPS8 VPS9D1 VRK2
VRK3 VSIG1 VSIG10 VSIG2 VSIR VTA1 VTN VWA1 VWA5A VWA7 VWA8 VWCE WAC WAPL WARS1 WARS2 WAS WASF1 WASF2 WASHC1 WASHC3 WASHC4 WBP1 WBP11 WBP1L
WBP2 WDFY2 WDR1 WDR12 WDR13 WDR17 WDR18 WDR19 WDR20 WDR24 WDR25 WDR26 WDR27 WDR3 WDR31 WDR33 WDR35 WDR37 WDR38 WDR4 WDR41 WDR43 WDR45 WDR45B WDR46
WDR47 WDR48 WDR5 WDR54 WDR55 WDR59 WDR5B WDR6 WDR62 WDR64 WDR7 WDR70 WDR73 WDR74 WDR81 WDR82 WDR90 WDR93 WDSUB1 WDTC1 WEE1 WFDC5 WFS1 WHAMM WHR1
WIF1 WIPF2 WIPI1 WIPI2 WIZ WNT1 WNT10B WNT11 WNT16 WRN WRNIP1 WSB1 WTAP WWC2 WWOX WWP1 WWP2 WWTR1 XAB2 XAF1 XBP1 XCL1 XCR1 XDH XIAP
XIRP1 XKR5 XKR8 XKRX XPA XPC XPNPEP1 XPNPEP2 XPO1 XPO4 XPR1 XRCC1 XRCC2 XRCC3 XRCC4 XRCC5 XRN1 XTBD1 XXYLT1 XYLB XYLT1 XYLT2 YAE1 YARS2 YBEY
YBX2 YDJC YEATS2 YEATS4 YES1 YIF1A YIF1B YIPF1 YIPF2 YIPF4 YJU2B YLPM1 YPEL1 YPEL2 YPEL3 YTHDC1 YTHDC2 YTHDF1 YTHDF2 YWHAG YWHAH YWHAQ YWHAZ ZBED3 ZBED4
ZBED5 ZBP1 ZBTB12 ZBTB14 ZBTB17 ZBTB21 ZBTB22 ZBTB24 ZBTB3 ZBTB34 ZBTB39 ZBTB40 ZBTB42 ZBTB44 ZBTB45 ZBTB48 ZBTB49 ZBTB7A ZBTB8A ZC2HC1C ZC3H12A ZC3H14 ZC3H15 ZC3H3 ZC3H6
ZC3H7A ZC3H7B ZC3H8 ZC3HAV1 ZC3HAV1L ZC3HC1 ZCCHC10 ZCCHC17 ZCCHC18 ZCCHC24 ZCCHC7 ZCCHC9 ZCWPW1 ZDHHC1 ZDHHC12 ZDHHC13 ZDHHC14 ZDHHC16 ZDHHC17 ZDHHC18 ZDHHC19 ZDHHC2 ZDHHC23 ZDHHC24 ZDHHC4
ZDHHC7 ZEB1 ZEB2 ZER1 ZFAND1 ZFAND2A ZFAND2B ZFAND3 ZFAND4 ZFAND5 ZFAT ZFP1 ZFP14 ZFP28 ZFP3 ZFP30 ZFP36 ZFP41 ZFP64 ZFP69 ZFP82 ZFP90 ZFPL1 ZFPM1 ZFR2
ZFTA ZFTRAF1 ZFYVE16 ZFYVE19 ZFYVE21 ZFYVE27 ZGLP1 ZGRF1 ZHX1 ZHX2 ZKSCAN3 ZKSCAN5 ZKSCAN7 ZKSCAN8 ZMAT2 ZMIZ1 ZMIZ2 ZMYM1 ZMYM2 ZMYM4 ZMYND10 ZMYND12 ZMYND19 ZNF106 ZNF12
ZNF142 ZNF146 ZNF169 ZNF174 ZNF175 ZNF18 ZNF180 ZNF184 ZNF2 ZNF202 ZNF205 ZNF207 ZNF208 ZNF212 ZNF213 ZNF219 ZNF235 ZNF239 ZNF24 ZNF248 ZNF250 ZNF251 ZNF253 ZNF263 ZNF266
ZNF267 ZNF274 ZNF276 ZNF277 ZNF281 ZNF292 ZNF296 ZNF3 ZNF316 ZNF318 ZNF319 ZNF32 ZNF324 ZNF326 ZNF329 ZNF335 ZNF341 ZNF346 ZNF354C ZNF365 ZNF367 ZNF382 ZNF383 ZNF394 ZNF395
ZNF397 ZNF398 ZNF407 ZNF408 ZNF410 ZNF414 ZNF416 ZNF420 ZNF423 ZNF426 ZNF428 ZNF433 ZNF436 ZNF438 ZNF442 ZNF444 ZNF445 ZNF446 ZNF451 ZNF473 ZNF483 ZNF496 ZNF511 ZNF512 ZNF512B
ZNF513 ZNF518A ZNF524 ZNF526 ZNF541 ZNF559-ZNF177 ZNF560 ZNF563 ZNF569 ZNF574 ZNF579 ZNF580 ZNF585A ZNF592 ZNF593 ZNF595 ZNF598 ZNF605 ZNF606 ZNF608 ZNF616 ZNF622 ZNF627 ZNF628 ZNF629
ZNF641 ZNF644 ZNF646 ZNF652 ZNF653 ZNF655 ZNF664 ZNF667 ZNF668 ZNF669 ZNF676 ZNF688 ZNF689 ZNF691 ZNF692 ZNF697 ZNF7 ZNF705A ZNF706 ZNF707 ZNF710 ZNF717 ZNF726 ZNF729 ZNF740
ZNF750 ZNF76 ZNF761 ZNF764 ZNF768 ZNF770 ZNF771 ZNF775 ZNF777 ZNF780A ZNF780B ZNF784 ZNF786 ZNF787 ZNF790 ZNF799 ZNF8 ZNF800 ZNF821 ZNF827 ZNF830 ZNF839 ZNF846 ZNF865 ZNF91
ZNF93 ZNG1A ZNHIT1 ZNHIT2 ZNHIT3 ZNHIT6 ZNRD2 ZNRF2 ZNRF3 ZP1 ZPBP ZPBP2 ZPR1 ZRANB2 ZRSR2 ZRSR2P1 ZSCAN10 ZSCAN2 ZSCAN21 ZSCAN22 ZSCAN25 ZSCAN29 ZSWIM1 ZSWIM2 ZSWIM3
ZSWIM4 ZSWIM8 ZSWIM9 ZUP1 ZW10 ZWINT ZXDB ZXDC ZYG11B ZYX ZZEF1
